Disease: Autosomal dominant Charcot-Marie-Tooth disease type 2L
Species: Homo sapiens
Database: Orphanet rare diseases and associated genes
Description: A form of axonal Charcot-Marie-Tooth disease, a peripheral sensorimotor neuropathy. In the single family reported to date, CMT2L onset is between 15 and 33 years. Patients present with a symmetric distal weakness of legs and occasionally of the hands, absent or reduced tendon reflexes, distal legs sensory loss and frequently a pes cavus. Progression is slow.
Identifier: ORPHA:99945
Parent terms: is a Autosomal dominant Charcot-Marie-Tooth disease type 2

Associated genes (1):
- HSPB8 (heat shock protein family B (small) member 8): disease-causing germline mutation(s), PMID:20301462
